Organism: Homo sapiens
Source: Harmonizome dataset DISEASES Text-mining Gene-Disease Association Evidence Scores 2025
Set type: disease
Association: gene-disease associations from automated text-mining of biomedical literature
Measurement: association by text-mining

Genes (281):
CHST14, PITX1, TBX4, SLC26A2, MYH3, TPM2, ZNF664, COL9A1, TNNI2, TNNT3, MYH8, ECEL1, MYBPC1, COG4, CHST3, FLNB, ZC4H2, COL9A3, HOXD12, DSE, COL9A2, TNNC2, HOXD13, COL3A1, HOXC13,
HOXD10, HOXC12, HOXC11, PIEZO2, RBM10, SULT1C3, SULT1C4, FBN2, SULT1B1, CAND2, CHRNG, COL2A1, MYBPC2, TPM1, SORCS1, CHST8, TGDS, GLI3, GDAP1, MATN3, SOX9, KLHL40, FOXN3, B4GALT7, GDF5,
FBN1, MYH14, COL1A1, CHSY1, GMPPB, DCN, SCN4A, PEX26, MTHFR, LMX1B, SHOX, CHRND, KIF1A, PLOD1, SMAD9, ZBED5, RYR1, CHD7, FKBP10, COL1A2, CKM, TGFBR1, TBX1, CKMT2, CKMT1B,
BICD2, CKB, TGFBR2, DIS3L2, ACTA1, CANT1, TCAP, FLNA, SHH, NCOR2, MYH2, MTM1, RAPSN, HOXC10, FSTL5, COL5A2, MED13L, PAPPA, KAT6B, SCARF2, SF3B4, HOXC5, MTMR2, MAGEL2, IRF6,
SLC39A13, FKBP14, SLC2A10, FGD4, TRPV4, TNNT1, TGFB3, STAC3, GLRA1, TGFB2, CHRNA1, SMAD3, ACTA2, KLHL41, FAM50A, B3GAT3, PLOD2, AFP, ALG12, MSX1, FHL1, CHST11, RIPPLY2, KIF7, CATSPERH,
POMT2, TBX5, GSC, FRAS1, TMEM216, FGFR3, CHPF2, MACROH2A1, COL5A1, KBTBD13, NEB, SNX24, SELENON, ASPN, TGFB1, TPM3, MYH13, ZFYVE27, TSSK3, COL6A1, XYLT1, POMT1, ADAMTS6, B3GALT6, TMEM67,
HOXA9, ACAN, CPA6, ZP2, COL6A2, TANC1, BGN, MNX1, LMOD3, CSGALNACT1, EFEMP2, FKRP, LAMA2, DOK7, MAF, SMN1, SEC24D, HOXC9, SLC35D1, FKTN, ZIC2, YIPF7, MKX, MKS1, MYPN,
DAG1, CSGALNACT2, SALL1, HNF1B, MYH1, TANC2, TMTC3, TCOF1, TNXB, BHLHA9, MYH11, ARFIP2, HOXD9, CHRNB1, HOXA13, SMN2, FLNC, HS2ST1, PITX2, MED12, DSEL, COL6A3, TM4SF20, HOXD11, CLCN1,
NALCN, RXYLT1, SYNE1, MUSTN1, DGCR2, TTN, CHPF, TRIP11, MYBPC3, GLDN, RBM8A, LMNA, ANKRD17, PIK3C2A, BRAT1, CRISPLD1, ELN, RPGRIP1L, DYNC1H1, MYH7, KPTN, MYH6, FAM50B, MYLK, SBF2,
XYLT2, CHST15, FAM20B, ZSWIM6, TBX2, SCAF4, WNT7A, PRRX1, DISP1, POMGNT1, ALG3, MYH4, VIPAS39, COMP, SNIP1, HAPLN1, TBX6, DBX2, TMEM11, BBS9, PKHD1, FREM2, PRUNE1, ADGRG6, TXNL4A,
MEGF10, LDB3, COG1, DMD, EPHA4, FILIP1, SPECC1L, MECOM, TMEM38B, EYA1, BRPF1, LIMK1, VPS33B, SH3TC2, PAFAH1B1, FMOD, BMP4, DOLK, PUF60, GMPPA, DNM2, SRY, MYOD1, VANGL1, NF1,
ADAMTS2, ARHGAP24, CHST5, C20orf96, SIX3, COL14A1

Gene list: Clubfoot
OMIM mapping confirmed by DO. [SN]. (Human Disease Ontology, DOID_11836)
